release of cytochrome c from mitochondria
Homo sapiens, Harmonizome dataset GO Biological Process Annotations 2015

The process that results in the movement of cytochrome c from the mitochondrial intermembrane space into the cytosol, which is part of the apoptotic signaling pathway and leads to caspase activation. (Gene Ontology, GO_0001836)

Link: http://amigo.geneontology.org/amigo/term/GO:0001836
Set type: biological process

Genes (23):
- FIS1 (fission, mitochondrial 1)
- TP73 (tumor protein p73)
- TP53 (tumor protein p53)
- DNM1L (dynamin 1L)
- BID (BH3 interacting domain death agonist)
- TIMM50 (translocase of inner mitochondrial membrane 50)
- BAD (BCL2 associated agonist of cell death)
- MFF (mitochondrial fission factor)
- PMAIP1 (phorbol-12-myristate-13-acetate-induced protein 1)
- JUN (Jun proto-oncogene, AP-1 transcription factor subunit)
- IFI6 (interferon alpha inducible protein 6)
- CLU (clusterin)
- MAPK9 (mitogen-activated protein kinase 9)
- ATP7A (ATPase copper transporting alpha)
- BCL2L1 (BCL2 like 1)
- BAX (BCL2 associated X, apoptosis regulator)
- GGCT (gamma-glutamylcyclotransferase)
- BCL2 (BCL2 apoptosis regulator)
- SOD2 (superoxide dismutase 2)
- CASP3 (caspase 3)
- SFN (stratifin)
- BAK1 (BCL2 antagonist/killer 1)
- CCK (cholecystokinin)
